# negative regulation of dopamine secretion

Organism: Mus musculus
Source: Gene Ontology annotations
Aspect: biological process
Evidence codes: IDA direct assay; IEA electronic annotation; ISO sequence orthology

Any process that stops, prevents, or reduces the frequency, rate or extent of the regulated release of dopamine.

Genes annotated directly (4):
- Abat (4-aminobutyrate aminotransferase): involved in, ISO; IEA
- Drd2 (dopamine receptor D2): involved in, ISO; IEA
- Gabbr1 (gamma-aminobutyric acid type B receptor subunit 1): involved in, ISO; IEA
- Syt11 (synaptotagmin XI): involved in, IDA PMID:29311685; ISO

Genes annotated directly: involved in, ISO (4):
- Hc (hemolytic complement)
- Cnr1 (cannabinoid receptor 1)
- Entpd1 (ectonucleoside triphosphate diphosphohydrolase 1)
- Myo5a (myosin VA)

Identifier: GO:0033602
Synonyms: down regulation of dopamine secretion; down-regulation of dopamine secretion; downregulation of dopamine secretion
Parent terms: is a regulation of dopamine secretion; is a negative regulation of catecholamine secretion
Regulates: negatively regulates dopamine secretion
